Organism: Homo sapiens
Source: Rat Genome Database disease ontology annotations
Evidence codes: EXP inferred from experiment; IAGP association of genotype and phenotype; IDA direct assay; ISO sequence orthology; TAS traceable author statement

Genes annotated directly (14):
- BIN1 (bridging integrator 1): EXP from CTD PMID:17676042
- TPM3 (tropomyosin 3): EXP from CTD; IAGP from ClinVar PMID:12467750; IAGP from ClinVar PMID:25741868; 1 more
- ACTA1 (actin alpha 1, skeletal muscle): IAGP from ClinVar PMID:10508519; IAGP from ClinVar PMID:19562689; IAGP from ClinVar PMID:25741868; 2 more
- LOC126861897: IAGP from ClinVar PMID:22958901
- RYR1 (ryanodine receptor 1): EXP from CTD PMID:17376685; IAGP from ClinVar PMID:10051009; IAGP from ClinVar PMID:10097181; 39 more
- NEB (nebulin): IAGP from ClinVar PMID:25741868
- DNM2 (dynamin 2): EXP from CTD PMID:17376685; IAGP from ClinVar; IAGP from ClinVar PMID:18414213; 1 more
- LDB3 (LIM domain binding 3): ISO PMID:11696561
- SELENON (selenoprotein N): IAGP from ClinVar PMID:12192640; IAGP from ClinVar PMID:15122708; IAGP from ClinVar PMID:16199547; 2 more
- MTM1 (myotubularin 1): EXP from CTD PMID:17376685; IAGP PMID:8640223
- MYF6 (myogenic factor 6): IAGP PMID:11053684; IAGP from ClinVar PMID:28492532
- ANKRD1 (ankyrin repeat domain 1): IDA PMID:14516314
- MYH7 (myosin heavy chain 7): IAGP from ClinVar PMID:10563488; IAGP from ClinVar PMID:10862102; IAGP from ClinVar PMID:11196015; 15 more
- HACD1 (3-hydroxyacyl-CoA dehydratase 1): ISO from OMIA PMID:11166165

Genes annotated directly: EXP from CTD (4):
- CCDC78 (coiled-coil domain containing 78)
- MTMR14 (myotubularin related protein 14)
- ORAI1 (ORAI calcium release-activated calcium modulator 1)
- STIM1 (stromal interaction molecule 1)

Further genes annotated to more specific terms (55):
ASCC1, BAG3, BICD2, CAPN3, CAV3, CHCHD10, CHRND, COL4A1, COL6A2, CRYAB, CYP1B1, DES, DNMT1, FARS2, FHL1, FLNA, FLNB, FLNB-AS1, FLNC, FLNC-AS1, GTF3C5, GYG1, HSPB8, KBTBD13, KLHL31,
KY, LAMA2, LOC126806421, LOC126806422, LOC126806423, LOC126806424, LOC126806425, LOC126806426, LOC126806427, LOC126806428, LOC126806429, LOC126806430, LOC126806432, LOC129935184, MAP3K20, MYL2, MYOT, PLN, PYROXD1, SCN11A, SFTPC, SPEG, SRPK3, SVIL, SYNE1,
TOR1AIP1, TRIP4, TTN, TTN-AS1, UNC45B

Disease: congenital structural myopathy
A myopathy that is characterized by hypotonia, muscle weakness, and delayed development of motor skills.
Identifier: DOID:422
Synonyms: congenital fiber type disproportion myopathy; congenital non progressive myopathies; congenital non-progressive myopathy; congenital structural myopathies
Parent terms: is a physical disorder; is a congenital myopathy; is a Developmental Disease
Child terms with annotated genes: myofibrillar myopathy (40); congenital myopathy 1B (3); distal myopathy Tateyama type (1); autosomal recessive centronuclear myopathy (6); centronuclear myopathy 2 (3); centronuclear myopathy 1 (4); centronuclear myopathy 4 (1); centronuclear myopathy X-linked (1); centronuclear myopathy (21); Actin-Accumulation Myopathy (3); Myosclerosis, Autosomal Recessive (1)
